Organism: Rattus norvegicus
Source: Rat Genome Database disease ontology annotations
Evidence codes: ISO sequence orthology; ISS sequence or structural similarity

Genes annotated directly (1):
- Eif2ak3 (eukaryotic translation initiation factor 2 alpha kinase 3): ISO from CTD; ISO from OMIM; ISO from ClinVar PMID:10932183; 2 more

Disease: Wolcott-Rallison syndrome
A syndrome that is characterized by permanent neonatal diabetes mellitus with multiple epiphyseal dysplasia, osteoporosis, growth retardation and frequently hepatic and renal dysfunction that has material basis in homozygous mutation in the eukaryotic translation initiation factor 2 alpha kinase 3 (EIF2AK3) gene on chromosome 2p11.2.
Identifier: DOID:0090060
Synonyms: EIF2AK3-related condition; IDDM-MED syndrome; multiple epiphyseal dysplasia with early-onset diabetes mellitus; Wolcott-Rallison dysplasia
Parent terms: is a autosomal recessive disease; is a syndrome; is a osteochondrodysplasia; is a type 1 diabetes mellitus
